Organism: Homo sapiens
Source: ChEA3 tissue library, osteoblast
Content: genes co-expressed with the factor in samples of this tissue

Co-expressed genes (300):
IFIT6P, RP4-566D2.1, STRA8, RFPL4AP6, RP11-137J7.3, C14orf93, RPSAP18, RP11-205M3.1, RP5-967N21.7, RP11-548K23.11, SPINK8, POU2AF2, MEIKIN, LAIR2, AC009238.6, ATP5MGP3, CTD-2576D5.2, RP11-467L13.4, RP11-57G10.1, RP11-88L20.1, RP11-989E6.1, SNRPCP10, TRAJ10, VN1R9P, OR6C65,
TRBV13, CTD-2022H16.3, AP002414.1, DEFA3, B3GNT7, RP11-374M1.7, AC010184.1, RP11-317B3.2, CTB-113I20.1, RP11-350E12.4, OR7E14P, HSPD1P10, CTD-2349P21.1, SUB1P2, AC007325.2, HS3ST6, RP11-448K10.1, Z95704.3, RP3-468K18.5, RPS26P11, CDH12P1, CDH12P3, RP11-974F13, CTD-2213F21.1, BTBD10P1,
AC092106.1, TNFSF8, LY6H, AC007272.3, RP4-613B23.5, NHLRC4, RP11-69L16.5, RP11-627K11.1, RPSAP60, RP11-108O10.8, UBFD1P1, OR7E21P, RP11-151H2.3, CST4, CTD-2026G22.1, DYNLL1P2, DNM1P38, GPR143, AC016700.4, EEF1A1P34, PNRC2P1, PTGER4P3, DUTP8, KRT8P22, AC254995.1,
NKX2-6, RASGEF1C, RP11-80H5.5, CTC-448F2.3, SULT1A4, AKT2, SERTM1, TLX2, VDAC1P1, CHCHD2P8, CTD-2501B8.5, FKBP1AP3, TAB1, RP11-79P5.3, GPS2P1, RPS4XP23, HCAR2, SNRPD2P1, SDHAP3, RPS10P14, DBIP2, FBXO17, RP11-11M20.2, RP11-261C10.8, KLRC4-KLRK1,
LA16C-360H6.2, PPIAP11, BCR, TOP1P1, RP11-317N8.4, RP11-266L9.4, WDTC1, RPL21P65, FETUB, EIF4BP1, TUBB8P8, KLHDC7A, AC016691.2, AP000797.1, HES7, CYP2J2, FAM90A10, RP11-472I20.6, RP11-543B16.2, RP11-500M8.6, RP11-16E18.1, PTCHD3P2, RP11-244N20.7, GYS2, PVALB,
AC009133.22, FDPSP2, H2AZP4, AC005740.4, GOLT1A, HSP90AB2P, MAF1, NBPF5P, AF228730.13, RP11-159H22.1, PACSIN1, GML, HMGB1P16, DPH1, ST13P19, RP11-58K22.2, RNF220, RP11-889L3.4, CNNM3, RP4-575N6.2, RPSAP12, CAND2, PSMA3P1, UBE2V2P4, IP6K1,
ABCC6P1, RP11-293B7.1, CEACAMP8, EEF2, KLHL22, RP13-77O11.11, DNM1P48, IGLV4-60, LL22NC03-75A1.9, PCMTD1P3, RP11-121C1.1, RP11-142L4.2, RP11-175I6.1, RP11-4M23.7, RP11-627D16.2, RP4-738P15.4, RP11-5G18.2, RP11-642E20.2, VPS51, AC018892.9, EIF4A1P11, COG8, RP11-534L20.4, RAET1G, AC079448.1,
FDPSP5, RP11-122C5.2, RP11-544M22.13, TRIM60P17, MICU1, HPCA, VPS11, TRIM68, PPIAP9, IRF2BP1, RP11-613H2.2, SEMA4A, IL20, FTH1P23, EFNA1, PEX5, GABARAPL3, ZNF687, AC009961.5, ART5, ZNF496, RP11-449H3.1, EIF1P1, RGS5, NSRP1P1,
CIMAP1C, COQ9, RP11-451H23.1, RAMP3, RPL35P4, SCAP, BMPR1AP1, RP11-558O12.1, RP11-669B18.1, KCNA6, HSD3BP1, SPANXA1, SPANXA2, TRIM49, RLN3, CDH12P4, RPSAP19, MTCYBP13, ATP6V0E1P2, AC011742.3, NIT1, RP11-213G2.1, PMS2P2, FGF7P2, ASNSP1,
RPS4XP19, PTDSS2, AC243790.1, GALR2, JCHAIN, KB-1396H2.2, CTSE, RP11-759F5.1, ADAM8, PDK2, OSBPL9P2, MAEA, FDPSP1, FLOT2, CAPSL, RP11-65E22.2, CMTR1, RP11-777B9.1, RP1-37N7.6, ASB12, NIPA2P1, RPL23AP58, EEF1A1P14, OR10T1P, VPS52,
PMF1-BGLAP, CCKAR, BTBD2, RPL3P10, GJE1, HSP90B2P, CCDC102A, CSAG2, ARL4AP2, PYGL, JADE2, NDUFC2-KCTD14, GMEB2, THEM6, BTN3A3, NSMF, AP000349.1, AP000349.2, LDHAP3, EIF4A1P10, PASD1, TRAPPC9, MTATP6P15, CTB-147C22.3, ZDHHC3,
RP11-796G6.1, RP11-1280N14.3, CTD-2165H16.3, CICP20, CD8B2, HNRNPA1P5, CDK9, LYZL1, RPS12P21, RP11-471G13.2, AC105399.2, EMILIN3, ABCF2P1, ANXA2P1, TMA16P1, GCOM1, RP11-219G10.1, RPS3AP49, MVB12B, DYNLL1P7, RP11-730G20.2, MYCN, SPATC1L, EPB41, RPL35P1

Transcription factor: CCDC169-SOHLH2 (CCDC169-SOHLH2 readthrough)
